Gene set: PMC6770306 F2
Species: Homo sapiens
Database: Enrichr library PFOCR Pathways 2023
Study: PMC6770306
Set type: genes read from a pathway figure of a published paper
Resource: https://pfocr.wikipathways.org/

Genes (10):
ATM, ATR, ATRIP, BRCA1, BRCA2, PALB2, PAXX, RAD21, RAD51, XRCC4
